PD132482
Homo sapiens, Probes & Drugs

Targets (16):
- ADRA1A (adrenoceptor alpha 1A): biochemical pActivity 8.0
- ADRA1B (adrenoceptor alpha 1B): biochemical pActivity 8.0
- ADRA1D (adrenoceptor alpha 1D): biochemical pActivity 8.0
- ADRA2A (adrenoceptor alpha 2A): biochemical pActivity 6.3
- ADRA2B (adrenoceptor alpha 2B): biochemical pActivity 6.3
- ADRA2C (adrenoceptor alpha 2C): biochemical pActivity 6.3
- ALDH1A1 (aldehyde dehydrogenase 1 family member A1): biochemical pActivity 5.0
- CYP1A2 (cytochrome P450 family 1 subfamily A member 2): biochemical pActivity 4.1
- CYP2D6 (cytochrome P450 family 2 subfamily D member 6 (gene/pseudogene)): biochemical pActivity 5.3
- CYP3A4 (cytochrome P450 family 3 subfamily A member 4): biochemical pActivity 6.2
- DRD2 (dopamine receptor D2): biochemical pActivity 7.1
- HTR1A (5-hydroxytryptamine receptor 1A): biochemical pActivity 9.2
- HTR1B (5-hydroxytryptamine receptor 1B): biochemical pActivity 6.1
- HTR2A (5-hydroxytryptamine receptor 2A): biochemical pActivity 6.7
- HTR2B (5-hydroxytryptamine receptor 2B): biochemical pActivity 6.7
- HTR2C (5-hydroxytryptamine receptor 2C): biochemical pActivity 6.7
